Organism: Homo sapiens
Source: Harmonizome dataset GO Molecular Function Annotations 2015
Set type: molecular function

Genes (917):
ABCA1 ABCA10 ABCA12 ABCA13 ABCA2 ABCA3 ABCA4 ABCA5 ABCA6 ABCA7 ABCA8 ABCA9 ABCB1 ABCB10 ABCB11 ABCB4 ABCB5 ABCB6 ABCB7 ABCB8 ABCB9 ABCC1 ABCC10 ABCC11 ABCC12
ABCC2 ABCC3 ABCC4 ABCC5 ABCC6 ABCC8 ABCC9 ABCD1 ABCD2 ABCD3 ABCD4 ABCG1 ABCG2 ADAMTS8 AKR1C4 ANKH ANO1 ANO10 ANO2 ANO3 ANO4 ANO5 ANO6 ANO7 ANO8
ANO9 ANXA6 AOC1 AOC3 APOL1 AQP1 AQP10 AQP2 AQP3 AQP4 AQP5 AQP6 AQP7 AQP8 AQP9 ASIC1 ASIC2 ASIC3 ASIC4 ASIC5 ATOX1 ATP11B ATP12A ATP1A1 ATP1A2
ATP1A3 ATP1A4 ATP1B1 ATP1B2 ATP1B3 ATP1B4 ATP2A1 ATP2A2 ATP2A3 ATP2B1 ATP2B2 ATP2B3 ATP2B4 ATP2C1 ATP2C2 ATP4A ATP4B ATP5F1A ATP5F1B ATP5F1C ATP5F1D ATP5F1E ATP5MC1 ATP5MC2 ATP5MC3
ATP5ME ATP5MF ATP5MG ATP5MGL ATP5PB ATP5PD ATP5PF ATP5PO ATP6AP1 ATP6AP1L ATP6V0A1 ATP6V0A2 ATP6V0A4 ATP6V0B ATP6V0C ATP6V0D1 ATP6V0D2 ATP6V0E1 ATP6V0E2 ATP6V1A ATP6V1B1 ATP6V1B2 ATP6V1C1 ATP6V1C2 ATP6V1D
ATP6V1E1 ATP6V1E2 ATP6V1F ATP6V1G1 ATP6V1G2 ATP6V1G3 ATP6V1H ATP7A ATP7B ATP8A1 AZGP1 AZIN2 BAX BCL2 BEST1 BEST2 BEST3 BEST4 BSND CACFD1 CACNA1A CACNA1B CACNA1C CACNA1D CACNA1E
CACNA1F CACNA1G CACNA1H CACNA1I CACNA1S CACNA2D1 CACNA2D2 CACNA2D3 CACNA2D4 CACNB1 CACNB2 CACNB3 CACNB4 CACNG1 CACNG2 CACNG3 CACNG4 CACNG5 CACNG6 CACNG7 CACNG8 CALHM1 CALHM2 CALHM3 CALHM4
CALHM5 CALHM6 CATSPER1 CATSPER2 CATSPER3 CATSPER4 CCS CCT8L2 CDH17 CFTR CHRFAM7A CHRNA1 CHRNA10 CHRNA2 CHRNA3 CHRNA4 CHRNA5 CHRNA6 CHRNA9 CHRNB1 CHRNB2 CHRNB3 CHRNB4 CHRND CHRNE
CHRNG CLCA1 CLCA2 CLCA4 CLCC1 CLCN1 CLCN2 CLCN3 CLCN4 CLCN5 CLCN6 CLCN7 CLCNKA CLCNKB CLDN16 CLIC1 CLIC2 CLIC3 CLIC4 CLIC5 CLIC6 CNGA1 CNGA2 CNGA3 CNGA4
CNGB1 CNGB3 COA6 COX10 COX11 COX15 COX4I1 COX4I2 COX5A COX5B COX6A1 COX6A2 COX6B1 COX6B2 COX6C COX7A1 COX7A2 COX7A2L COX7B COX7B2 COX7C COX8A COX8C COXFA4 CTNS
CUL5 CYB561 CYB5A CYBB DENND5A DENND5B DMAC2L EBP FKBP1B FXYD1 FXYD2 FXYD3 FXYD4 FXYD5 FXYD7 GABRA1 GABRA2 GABRA3 GABRA4 GABRA5 GABRA6 GABRB1 GABRB2 GABRB3 GABRD
GABRE GABRG1 GABRG2 GABRG3 GABRP GABRQ GABRR1 GABRR2 GABRR3 GAR1 GAS6 GET3 GJA1 GJA10 GJA3 GJA5 GJA8 GJB2 GJB3 GJC1 GJC2 GJD2 GJD3 GLRA1 GLRA2
GLRA3 GLRA4 GLRB GPIHBP1 GPM6A GRIA1 GRIA2 GRIA3 GRIA4 GRID1 GRID2 GRIK1 GRIK2 GRIK3 GRIK4 GRIK5 GRIN1 GRIN2A GRIN2B GRIN2C GRIN2D GRIN3A GRIN3B GRM7 HCN1
HCN2 HCN3 HCN4 HPN HTR3A HTR3B HTR3C HTR3D HTR3E HVCN1 IL1RAPL1 ITGAV ITPR1 ITPR2 ITPR3 JPH2 JPH3 KCNA1 KCNA10 KCNA2 KCNA3 KCNA4 KCNA5 KCNA6 KCNA7
KCNAB1 KCNAB2 KCNAB3 KCNB1 KCNB2 KCNC1 KCNC2 KCNC3 KCNC4 KCND1 KCND2 KCND3 KCNE1 KCNE2 KCNE3 KCNE4 KCNE5 KCNF1 KCNG1 KCNG2 KCNG3 KCNG4 KCNH1 KCNH2 KCNH3
KCNH4 KCNH5 KCNH6 KCNH7 KCNH8 KCNIP1 KCNIP2 KCNIP3 KCNIP4 KCNJ1 KCNJ10 KCNJ11 KCNJ12 KCNJ13 KCNJ14 KCNJ15 KCNJ16 KCNJ2 KCNJ3 KCNJ4 KCNJ5 KCNJ6 KCNJ8 KCNJ9 KCNK1
KCNK10 KCNK12 KCNK13 KCNK15 KCNK16 KCNK17 KCNK18 KCNK2 KCNK3 KCNK4 KCNK5 KCNK6 KCNK7 KCNK9 KCNMA1 KCNMB1 KCNMB2 KCNMB3 KCNMB4 KCNN1 KCNN2 KCNN3 KCNN4 KCNQ1 KCNQ2
KCNQ3 KCNQ4 KCNQ5 KCNS1 KCNS2 KCNS3 KCNT1 KCNT2 KCNU1 KCNV1 KCNV2 LASP1 LOXHD1 LRRC8A M6PR MAGT1 MAL MCL1 MCOLN1 MCU MCUB MFSD2A MIP MMGT1 MPC1
MPC2 MRS2 MS4A12 MT-ATP6 MT-ATP8 MT-CO1 MT-CO2 MT-CO3 MT-CYB MTMR6 NALCN NCS1 NIPA1 NIPA2 NIPAL1 NIPAL2 NIPAL3 NIPAL4 NMUR2 NNT NOX1 NOX5 OAZ3 OCA2 OPRM1
ORAI1 P2RX1 P2RX2 P2RX3 P2RX4 P2RX5 P2RX6 P2RX7 PANX1 PANX2 PANX3 PCYOX1 PDE2A PDPN PEX3 PIEZO1 PIEZO2 PKD1 PKD1L1 PKD1L3 PKD2 PKD2L1 PKD2L2 PKDREJ PLP2
PPBP PRF1 PSEN1 PTK2B RASA3 REST RHAG RHBG RHCE RHCG RHD RYR1 RYR2 RYR3 S100A6 SCN10A SCN11A SCN1A SCN1B SCN2A SCN2B SCN3A SCN3B SCN4A SCN4B
SCN5A SCN7A SCN8A SCN9A SCNN1A SCNN1B SCNN1D SCNN1G SEC61G SERINC1 SERINC2 SERINC3 SERINC5 SFXN1 SFXN2 SFXN3 SFXN4 SFXN5 SHROOM2 SIDT1 SIDT2 SLC10A1 SLC10A2 SLC10A3 SLC10A4
SLC10A5 SLC10A6 SLC10A7 SLC11A1 SLC11A2 SLC12A1 SLC12A2 SLC12A3 SLC12A4 SLC12A5 SLC12A6 SLC12A7 SLC12A8 SLC12A9 SLC13A1 SLC13A2 SLC13A3 SLC13A4 SLC13A5 SLC14A1 SLC14A2 SLC15A1 SLC15A2 SLC15A3 SLC15A4
SLC15A5 SLC16A1 SLC16A11 SLC16A12 SLC16A13 SLC16A14 SLC16A2 SLC16A3 SLC16A4 SLC16A5 SLC16A6 SLC16A7 SLC16A8 SLC16A9 SLC17A1 SLC17A2 SLC17A3 SLC17A4 SLC17A5 SLC17A6 SLC17A7 SLC17A8 SLC18A1 SLC18A2 SLC18A3
SLC19A2 SLC19A3 SLC1A1 SLC1A2 SLC1A3 SLC1A4 SLC1A5 SLC1A6 SLC1A7 SLC20A1 SLC20A2 SLC22A1 SLC22A10 SLC22A11 SLC22A12 SLC22A13 SLC22A14 SLC22A15 SLC22A16 SLC22A17 SLC22A2 SLC22A20P SLC22A23 SLC22A3 SLC22A4
SLC22A5 SLC22A6 SLC22A7 SLC22A8 SLC22A9 SLC23A1 SLC23A2 SLC24A1 SLC24A2 SLC24A3 SLC24A4 SLC24A5 SLC25A1 SLC25A10 SLC25A11 SLC25A12 SLC25A13 SLC25A15 SLC25A16 SLC25A17 SLC25A18 SLC25A19 SLC25A22 SLC25A24 SLC25A26
SLC25A29 SLC25A3 SLC25A33 SLC25A36 SLC25A37 SLC25A4 SLC25A42 SLC25A5 SLC25A6 SLC26A1 SLC26A10P SLC26A11 SLC26A2 SLC26A3 SLC26A4 SLC26A5 SLC26A6 SLC26A7 SLC26A8 SLC26A9 SLC28A1 SLC28A2 SLC28A3 SLC29A1 SLC29A2
SLC29A3 SLC29A4 SLC2A1 SLC2A10 SLC2A11 SLC2A12 SLC2A13 SLC2A14 SLC2A2 SLC2A3 SLC2A4 SLC2A5 SLC2A6 SLC2A7 SLC2A8 SLC2A9 SLC30A1 SLC30A10 SLC30A2 SLC30A3 SLC30A4 SLC30A5 SLC30A6 SLC30A7 SLC30A8
SLC30A9 SLC31A1 SLC31A2 SLC32A1 SLC33A1 SLC33A2 SLC34A1 SLC34A2 SLC34A3 SLC35A1 SLC35A2 SLC35A3 SLC35A4 SLC35A5 SLC35B1 SLC35B2 SLC35B4 SLC35D1 SLC35D2 SLC36A1 SLC36A2 SLC36A3 SLC36A4 SLC37A4 SLC38A1
SLC38A10 SLC38A11 SLC38A2 SLC38A3 SLC38A4 SLC38A5 SLC38A6 SLC38A7 SLC38A8 SLC38A9 SLC39A1 SLC39A10 SLC39A11 SLC39A12 SLC39A13 SLC39A14 SLC39A2 SLC39A3 SLC39A4 SLC39A5 SLC39A6 SLC39A7 SLC39A8 SLC39A9 SLC3A1
SLC3A2 SLC40A1 SLC41A1 SLC41A2 SLC41A3 SLC43A1 SLC43A2 SLC44A1 SLC44A2 SLC46A2 SLC47A1 SLC47A2 SLC4A1 SLC4A10 SLC4A11 SLC4A2 SLC4A3 SLC4A4 SLC4A5 SLC4A7 SLC4A8 SLC4A9 SLC50A1 SLC5A1 SLC5A11
SLC5A12 SLC5A2 SLC5A4 SLC5A5 SLC5A6 SLC5A7 SLC5A8 SLC60A2 SLC61A1 SLC66A1 SLC67A1 SLC6A1 SLC6A11 SLC6A12 SLC6A13 SLC6A14 SLC6A15 SLC6A16 SLC6A17 SLC6A18 SLC6A19 SLC6A2 SLC6A20 SLC6A3 SLC6A4
SLC6A5 SLC6A6 SLC6A7 SLC6A8 SLC6A9 SLC7A1 SLC7A10 SLC7A11 SLC7A13 SLC7A14 SLC7A2 SLC7A3 SLC7A4 SLC7A5 SLC7A6 SLC7A7 SLC7A8 SLC7A9 SLC8A1 SLC8A2 SLC8A3 SLC8B1 SLC9A1 SLC9A2 SLC9A3
SLC9A4 SLC9A5 SLC9A6 SLC9A7 SLC9A8 SLC9A9 SLC9B1 SLC9B2 SLC9C1 SLC9C2 SLC9D1 SLCO1A2 SLCO1B1 SLCO1B3 SLCO2A1 SLCO2B1 STEAP1 STIM2 SURF1 SV2A SV2B SV2C SVOP SVOPL TAP1
TAP2 TAPBP TCIRG1 TIMM17A TIMM17B TIMM22 TIMM23 TIMM44 TMC1 TMC2 TMEM266 TMEM37 TMEM38A TMEM38B TMEM63C TOMM20 TOMM22 TOMM40 TOMM40L TOMM7 TOMM70 TPCN1 TPCN2 TPTE TPTE2
TRAPPC10 TRPA1 TRPC1 TRPC3 TRPC4 TRPC5 TRPC6 TRPC7 TRPM1 TRPM2 TRPM3 TRPM4 TRPM5 TRPM6 TRPM7 TRPM8 TRPV1 TRPV2 TRPV3 TRPV4 TRPV5 TRPV6 TSPAN1 TTYH1 TTYH2
TTYH3 TUSC3 UCP1 UCP3 UQCR10 UQCR11 UQCRC1 UQCRFS1 UQCRH UQCRQ VDAC1 VDAC2 VDAC3 ZACN ZDHHC13 ZDHHC17 ZP3

Gene set: transmembrane transporter activity
Enables the transfer of a substance from one side of a membrane to the other. (Gene Ontology, GO_0022857)
Link: http://amigo.geneontology.org/amigo/term/GO:0022857
